Structure: URB
Species: Caenorhabditis elegans
Database: WormBase anatomy annotations
Description: Neuron class of two interneurons with cell bodies situated laterally, anteriorly to the nerve ring.
Identifier: WBbt:0006845
Parent terms: is a interneuron; is a nerve ring neuron
Child terms with annotated genes: URBR (42); URBL (233)

Genes expressed here: enriched, WBPaper00061651 (145):
gnrr-6, glr-5, F40F8.5, rbm-3.2, zig-8, sbt-1, K03H6.5, mbk-2, egl-47, daf-28, flp-28, madd-4, nssp-72, pde-1, R12G8.1, F33A8.7, nssp-12, lgc-10, ins-3, rbf-1, R13H4.5, rps-28, nssp-47, nlp-10, rps-25,
vab-3, R02F2.1, cmd-1, pck-1, snt-7, hot-4, nlp-6, E02A10.3, F36D4.1, nssp-28, cah-6, cysl-1, rps-12, flp-16, rps-21, rpl-34, rga-6, arrd-17, T05B9.2, sri-1, T27A10.2, C34F6.9, nlp-57, rpl-37A, snt-6,
ZK1320.13, rplp-2.2, nssp-32, nssp-22, Y51H7C.3, F59C12.4, F48F5.2, nlp-55, egl-3, arr-1, F22B5.4, egl-21, F39H12.3, nssp-29, tkr-1, R12B2.8, F47D12.3, fat-1, nfki-1, F10E7.9, glb-20, gst-5, nssp-14, glb-29, T20B3.14,
rpl-37.1, rpl-38, acbp-7, sipa-1, C50C3.5, nssp-19, pde-2, rpl-22, rps-3A, C05D9.7, rpl-27A, C17E4.10, col-89, ric-4, W03G9.9, K07D4.4, pdl-1, nssp-56, acr-11, scd-2, F54G2.1, flcn-1, akap-1, nssp-8, nlp-1,
mig-39, nssp-79, nlp-47, sre-4, ZK353.10, T07E3.3, nssp-44, cab-1, casy-1, nlp-35, rack-1, pamn-1, rpl-26, cal-4, rps-14, ins-4, camt-1, T19D12.6, unc-86, rpl-4, flp-3, rps-19, cle-1, obr-2, glb-11,
rpl-18, sri-2, nlp-48, ceh-31, unc-9, nssp-13, ttr-7, rps-26, siss-1, C35D10.12, B0361.4, flp-34, nssp-3, pghm-1, nhr-230, nlp-11, sri-48, lgc-39, ins-18, F27C1.2

Further genes annotated to more specific terms (212):
lgc-57, fmil-1, best-9, R05G6.10, agr-1, npr-28, tag-180, C09G1.4, ser-6, F13E9.11, T10H10.2, F46C5.2, ugt-50, Y37E11AL.1, C30B5.6, Y44A6D.5, dmsr-6, kcnl-2, lgc-40, C04C3.6, sox-2, iglr-3, col-163, inx-7, pfut-1,
nep-1, C14A11.2, H01G02.3, lron-5, hlh-8, ceh-30, nlg-1, ncx-4, ZK816.1, npr-3, cutl-22, cfi-1, fbxa-24, ace-3, C51E3.10, E01G4.5, ser-5, D2007.2, ceh-43, srv-27, sng-1, ceh-39, dop-5, T10B10.4, brc-2,
picc-1, Y53F4B.12, C14F11.7, npr-15, ceh-74, pdf-1, W03F9.4, F46C5.4, M03F8.6, acr-2, frpr-15, DH11.5, jkk-1, npr-18, F28E10.1, cho-1, ceh-89, bas-1, unc-105, ZK185.2, ceh-88, unc-17, nlp-88, ptl-1, F57B1.5,
F38B6.2, linc-165, acr-19, npr-6, twk-29, ceh-44, Y119D3B.10, C30A5.4, ser-1, grl-8, W05B10.6, twk-13, hot-9, lgc-9, neto-1, Y54G2A.16, exc-7, npr-19, glr-4, M7.8, H35N09.1, ZK757.2, T05E7.4, ceh-82, fbxc-41,
daf-37, Y53F4B.51, fmi-1, C54D10.5, coel-1, C44H4.6, bam-2, plc-1, Y52B11A.4, shw-3, E01G4.7, F31B12.3, dmsr-2, mtcl-1, F26F2.10, AH9.6, srab-4, C03B1.2, gfrl-1, T25B9.3, inx-3, ace-4, C37A5.11, ceh-48, K10D6.4,
F58A3.4, flp-32, cam-1, gbb-2, C08F1.8, unc-58, inx-12, C50D2.6, glr-8, acr-18, C06E7.2, F23C8.13, lin-25, grl-9, ksr-1, cutl-15, acc-4, gnrr-5, ZC404.15, ZK742.6, cal-1, T19C4.5, C31H5.7, ceh-58, pes-4,
Y105E8A.1, Y44A6D.6, acr-5, ceh-100, igcm-4, cyp-23A1, C30A5.16, C06E4.2, sol-1, lst-5, mihp-1, C05G5.5, dbn-1, nhr-138, clc-7, sprr-2, C14A11.5, kin-4, cfz-2, M7.12, sre-22, C10C6.12, ceh-21, C33B4.4, lrch-1,
abts-1, inx-6, srsy-2, pkc-2, nca-2, ceh-41, F35C8.9, lgc-58, lgc-38, lin-18, nssp-50, nspg-4, B0252.5, C01C4.3, frpr-19, cha-1, lgc-46, col-99, C31H2.14, lron-11, ceh-38, C40H5.2, npr-22, try-3, flp-15,
Y50D4B.1, F46C5.7, inx-9, egl-26, nhr-186, smd-1, B0198.3, K07F5.8, mapk-15, kal-1, npr-2, F14B6.2
